microRNA set: GO0015194 l serine transmembrane transporter activity
Species: Homo sapiens
Database: miEAA, miRWalk GO mature

microRNAs (9):
- hsa-let-7b-5p
- hsa-miR-124-3p
- hsa-miR-149-5p
- hsa-miR-192-5p
- hsa-miR-215-5p
- hsa-miR-335-5p
- hsa-miR-484
- hsa-miR-615-3p
- hsa-miR-92a-3p
